Zechi Ceide syndrome
Homo sapiens, Enrichr library Rare Diseases GeneRIF Gene Lists

Set type: genes associated with a disease
Resource: https://www.ncbi.nlm.nih.gov/gene/about-generif

Genes (9):
- PLCB4 (phospholipase C beta 4)
- EFTUD2 (elongation factor Tu GTP binding domain containing 2)
- EDNRA (endothelin receptor type A)
- SLC26A2 (solute carrier family 26 member 2)
- COL2A1 (collagen type II alpha 1 chain)
- EFNB1 (ephrin B1)
- EIF4A3 (eukaryotic translation initiation factor 4A3)
- EDN1 (endothelin 1)
- GNAI3 (G protein subunit alpha i3)
